Disease: primary ciliary dyskinesia 34
Species: Rattus norvegicus
Database: Rat Genome Database disease ontology annotations
Description: A primary ciliary dyskinesia that is characterized by autosomal recessive inheritance with childhood onset of recurrent sinopulmonary infections and male infertility and has material basis in homozygous mutation in the DNAJB13 gene on chromosome 11q13.
Identifier: DOID:0110610
Synonyms: CILD34; CILIARY DYSKINESIA, PRIMARY, 34, WITHOUT SITUS INVERSUS
Parent terms: is a primary ciliary dyskinesia
Evidence codes: ISO sequence orthology

Genes annotated directly (1):
- Dnajb13 (DnaJ heat shock protein family (Hsp40) member B13): ISO from OMIM; ISO from ClinVar PMID:25741868
